Organism: Mus musculus
Source: miEAA, GO Annotations indirect mature

microRNAs (11):
mmu-miR-466l-5p, mmu-miR-466e-5p, mmu-miR-466p-5p, mmu-miR-466a-5p, mmu-miR-466i-5p, mmu-miR-1198-5p, mmu-miR-466d-5p, mmu-miR-466k, mmu-miR-1897-5p, mmu-miR-1187, mmu-miR-511-3p

microRNA set: vasoconstriction of artery involved in baroreceptor response to lowering of systemic arterial blood pressure (GO:0001987)
